regulation of protein kinase activity (GO:0045859)
Caenorhabditis elegans, WormEnrichr library GO Biological Process AutoRIF

Set type: genes linked to the term through PubMed papers that mention both

Genes (70):
- szy-2 (Protein phosphatase inhibitor 2)
- let-23 (Receptor tyrosine-protein kinase let-23;receptor protein-tyrosine kinase)
- hlh-30 (Helix-loop-helix protein 30)
- efk-1 (Eukaryotic elongation factor 2 kinase)
- maf-1 (Neural retina-specific leucine zipper protein)
- let-60 (Ras protein let-60)
- akt-1 (Serine/threonine-protein kinase akt-1)
- mrck-1 (Serine/threonine-protein kinase mrck-1;non-specific serine/threonine protein kinase)
- eat-4 (Major facilitator superfamily (MFS) profile domain-containing protein;putative vesicular glutamate transporter eat-4)
- dod-24 (CUB-like domain-containing protein)
- gsp-1 (Serine/threonine-protein phosphatase PP1-alpha)
- clec-60 (VWFA domain-containing protein)
- zyg-1 (putative serine/threonine-protein kinase zyg-1)
- daf-16 (Forkhead box protein O)
- sds-22 (Protein phosphatase 1 regulatory subunit SDS22 homolog)
- age-1 (Phosphatidylinositol 3-kinase age-1)
- tir-1 (ADP-ribosyl cyclase/cyclic ADP-ribose hydrolase;NAD(+) hydrolase tir-1;Sterile alpha and TIR motif-containing protein 1)
- cmk-1 (Calcium/calmodulin-dependent protein kinase type 1)
- daf-15 (Raptor N-terminal CASPase-like domain-containing protein)
- dop-3 (Dopamine receptor 3)
- pph-5 (Serine/threonine specific protein phosphatases domain-containing protein;Serine/threonine-protein phosphatase 5)
- mafr-1 (Repressor of RNA polymerase III transcription MAF1)
- lin-45 (Raf homolog serine/threonine-protein kinase)
- gsp-2 (Serine/threonine-protein phosphatase PP1-beta)
- kin-10 (Casein kinase II subunit beta)
- crh-1 (CREB homolog crh-1)
- unc-44 (AO66 ankyrin;Ankyrin-2;Trans-sialidase;UNC-44;ZU5 domain-containing protein)
- mrp-1 (ABC-type glutathione-S-conjugate transporter)
- sek-1 (Dual specificity mitogen-activated protein kinase kinase sek-1)
- cdk-8 (Cyclin-dependent kinase 8)
- ssup-72 (RNA polymerase II subunit A C-terminal domain phosphatase ssup-72)
- grk-2 (G protein-coupled receptor kinase 2)
- pmk-1 (Mitogen-activated protein kinase pmk-1)
- mpk-1 (Mitogen-activated protein kinase mpk-1)
- lin-1 (ETS domain-containing protein)
- dlk-1 (Mitogen-activated protein kinase kinase kinase dlk-1)
- nca-2 (Ion transport domain-containing protein)
- atf-7 (Transcription factor atf-7)
- nsy-1 (Mitogen-activated protein kinase kinase kinase nsy-1;mitogen-activated protein kinase kinase kinase)
- gcy-9 (Receptor-type guanylate cyclase gcy-9)
- hpo-11 (Protein kinase domain-containing protein)
- sma-2 (Dwarfin sma-2;MH2 domain-containing protein)
- pkc-3 (Protein kinase C-like 3)
- lin-3 (EGF-like domain-containing protein;Protein lin-3)
- nhr-62 (NR LBD domain-containing protein;Nuclear hormone receptor family member nhr-62)
- swsn-4 (SWI/SNF chromatin remodeling complex core catalytic subunit swsn-4)
- flp-19 (WANQVRF-amide)
- skn-1 (BZIP domain-containing protein;Protein skinhead-1)
- pde-1 (Phosphodiesterase;putative 3',5'-cyclic phosphodiesterase pde-1)
- cic-1 (Cyclin-C)
- C30H6.8 (protein-disulfide reductase)
- egl-5 (Homeobox protein egl-5)
- trx-3 (protein-disulfide reductase)
- glr-1 (Glutamate receptor 1)
- sur-2 (Mediator of RNA polymerase II transcription subunit 23)
- daf-2 (Insulin-like receptor subunit beta;Protein kinase domain-containing protein;receptor protein-tyrosine kinase)
- kin-2 (cAMP-dependent protein kinase regulatory subunit)
- let-19 (Mediator of RNA polymerase II transcription subunit 13)
- sydn-1 (Synaptic defective enhancer 1)
- pha-4 (Defective pharyngeal development protein 4)
- mxl-2 (Max-like protein homolog 2)
- sepa-1 (Protein sepa-1)
- tax-2 (Cyclic nucleotide-binding domain-containing protein)
- tax-4 (Cyclic nucleotide-gated channel)
- ser-5 (G-protein coupled receptors family 1 profile domain-containing protein)
- ckk-1 (Calcium/calmodulin-dependent protein kinase kinase)
- unc-77 (Sodium leak channel NALCN)
- dpy-22 (Mediator of RNA polymerase II transcription subunit 12)
- cdc-42 (Cell division control protein 42 homolog)
- rheb-1 (GTP-binding protein Rheb homolog 1)
